# GOBP_ACTIN_FILAMENT_NETWORK_FORMATION

Organism: Homo sapiens
Source: MSigDB 2026.2.Hs, GO biological process

actin filament network formation

Members (13):
COBL, BLOC1S6, CARMIL1, LIMS1, PARVA, CARMIL2, PLS3, ACTN1, ILK, PLS1, SPIRE2, SPIRE1, LCP1

Exact source: GO:0051639
